Organism: Homo sapiens
Source: ChEA3 tissue library, adipose
Content: genes co-expressed with the factor in samples of this tissue

Co-expressed genes (300):
SANBR, ZNF507, CRLF3, PDS5B, LRIG2, CNTRL, CCDC66, ZNF585A, XRN1, ELK4, USP15, NR3C2, MYSM1, CAPN7, DDHD1, ICE2, TASOR, ZNF493, RIF1, BAZ2B, RP11-226E21.4, ZNF292, MED28, ZNF708, ATF7IP,
STXBP3, ZBTB10, SPIDR, RFX3, CSPG4P12, NR2C2, RABGAP1L, SCAF11, LYST, STK3, SOS2, POLK, CARF, INO80D, TMC2, KDM7A, ZNF141, CENPC, ITSN2, DIAPH2, RORA, TLR4, BLTP1, SMC5, AKAP9,
RUFY2, AHI1, RSF1, MAP3K1, ARID4A, NSD3, CREBRF, ZFC3H1, PHF3, SMG1, CAPS2, ZNF480, BBIP1, ZNF736, CRYBG3, ZNF107, MKLN1, AC024560.3, ANKRD44, PCF11, MAP3K2, ZBTB37, ZNF280D, SLF2, USP34,
BRWD3, B4GALNT2, DISC1, MDM4, CEP295, ZNF521, MAML2, RAD50, LINS1, EPS15, PM20D2, RBMS3, AKAP11, ZNF432, STX17, PALM2AKAP2, PARP11, NFX1, PCM1, USP37, PIK3C2A, BRWD1, ALG13, KANSL1L, ZNF654,
CNOT6L, UTRN, GOLGB1, PHC3, DMAC2L, SAMD8, VCPIP1, HYCC2, CLASP2, BDP1, RAD51D, N4BP2L2, TRIP11, RBSN, RAB11FIP1P1, BMPR2, KMT2C, ZNF621, TERF1, ZBTB25, NBPF12, CDC73, CCDC186, GOLGA4, RP11-382A20.3,
FER, CFLAR, MYCBP2, BRAF, RC3H1, DNAJB14, DICER1, TRIM33, CHD9, PPHLN1, ZNF28, ARHGEF12, ZNF264, VPS13C, PFN1P2, EGFR, CHD7, NRIP1, UBR5, HELZ, CFAP69, SMCHD1, CCDC144BP, ZC3H6, ZNF780A,
SBF2, ATAD2B, CTD-2245F17.3, USF3, MON2, CEP95, MED23, FRYL, FBXL4, ZNF611, ZNF717, CEP162, ZNF234, CWC22, CTD-2554C21.2, RTTN, DLG1, UBN2, ZNF8, THSD7A, VPS13A, SHPRH, DDX6, SH3D19, ATOSA,
SLFN12L, KAT6A, ZNF808, GCNT2, PCNX4, MPV17L, USP31, POU2F1, NPAT, SOX5, GCC2, TRDMT1, CCDC90B, ZDHHC21, RALGPS1, RGPD6, ZNF704, FIGN, WDFY3, MAPKAPK5, BPTF, ALPK1, ZBTB44, HSD3BP5, TTC21B,
ZNF431, TCERG1, NIPBL, EPC1, TAF1, FLVCR1, PIKFYVE, UBR3, TTBK2, RP11-1023L17.1, ZNF33A, AGO3, CEP152, PHLPP2, PIK3C3, AHCTF1, ABCA9, ZNF208, DMD, JMJD1C, GAB1, RESF1, SBNO1, RBMS2, NFAT5,
CHD6, TUT4, ZNF441, ELF2, TMEM161B, DGKH, SEMA6A, ZNF471, ZNF587, SENP6, EEA1, ANKRD12, PLCL2, RP11-313J2.1, ZNF638, LPP, CEP68, CAMSAP2, PLEKHA5, LARP4B, ABCA10, ZNF737, ANKRD36B, BCLAF1, CEP350,
ZNF429, DDI2, ZNF451, ZNF438, MITD1, KDM3A, ZNF780B, FMO5, BTBD8, AFF1, MCM9, PUS7L, LMBR1, SPDYE6, SNRK, MED13, GPR155, PREX2, MED13L, GK5, ATG2B, ZEB2, ZNF841, EFHC1, AVL9,
TBC1D31, DNM3, ICE1, MAK, FCRL5, ARHGAP11B, HIPK3, ZNF626, SETX, NOTCH2NLA, MRTFB, ZNF207, TIGD1, ASH1L, GALR1, BCL2, USP9X, MLH3, PRDM5, KCNC4, CCSER1, LTN1, ABCA5, SLC35A3, SYNE2

Transcription factor: ZNF721 (zinc finger protein 721)
